Organism: Mus musculus
Source: Gene Ontology annotations
Aspect: molecular function
Evidence codes: IBA biological aspect of ancestor; IDA direct assay; IEA electronic annotation; IMP mutant phenotype; ISO sequence orthology

Genes annotated directly (3):
- Bcam (basal cell adhesion molecule): enables, IDA PMID:10630290; IBA; IEA; ISO
- Rpsa (ribosomal protein SA): enables, IEA
- Dag1 (dystroglycan 1): enables, IMP PMID:12402286; IBA; IEA

GO term: laminin receptor activity
Combining with a laminin, a glycoprotein that constitutes the majority of proteins in the basement membrane, to initiate a change in cell activity.
Identifier: GO:0005055
Parent terms: is a cell adhesion mediator activity
